Organism: Sus scrofa
Source: Gene Ontology annotations
Aspect: molecular function
Evidence codes: IBA biological aspect of ancestor; IEA electronic annotation; ISS sequence or structural similarity

Genes annotated directly (2):
- HEPHL1 (hephaestin like 1): enables, IEA; IBA
- FTH1 (ferritin heavy chain 1): enables, IEA; ISS

Genes annotated directly: enables, IEA (10):
A0A287A5K8, A0A287B9Z5, A0A8D2BP27, CP, CPHL1, F1SUK9, FTMT, FXN, HEPH, LOC102162930

GO term: ferroxidase activity
Catalysis of the reaction: 4 Fe2+ + 4 H+ + O2 = 4 Fe3+ + 2 H2O.
Identifier: GO:0004322
Parent terms: is a oxidoreductase activity, acting on metal ions, oxygen as acceptor
